GOBP_PEPTIDYL_TYROSINE_PHOSPHORYLATION
Homo sapiens, MSigDB 2026.2.Hs, GO biological process

peptidyl-tyrosine phosphorylation

Exact source: GO:0018108

Members (121):
- ABI1 (abl interactor 1)
- ABI2 (abl interactor 2)
- ABL2 (ABL proto-oncogene 2, non-receptor tyrosine kinase)
- ALK (ALK receptor tyrosine kinase)
- ANGPT1 (angiopoietin 1)
- ANGPT4 (angiopoietin 4)
- ARL2BP (ARF like GTPase 2 binding protein)
- BANK1 (B cell scaffold protein with ankyrin repeats 1)
- BLK (BLK proto-oncogene, Src family tyrosine kinase)
- BTK (Bruton tyrosine kinase)
- CADM4 (cell adhesion molecule 4)
- CASS4 (Cas scaffold protein family member 4)
- CD80 (CD80 molecule)
- CHMP6 (charged multivesicular body protein 6)
- CNOT7 (CCR4-NOT transcription complex subunit 7)
- CNTF (ciliary neurotrophic factor)
- CSF1R (colony stimulating factor 1 receptor)
- CSPG4 (chondroitin sulfate proteoglycan 4)
- CTF1 (cardiotrophin 1)
- DDR1 (discoidin domain receptor tyrosine kinase 1)
- DDR2 (discoidin domain receptor tyrosine kinase 2)
- DMTN (dematin actin binding protein)
- DOK7 (docking protein 7)
- DYRK1A (dual specificity tyrosine phosphorylation regulated kinase 1A)
- EFEMP1 (EGF-like fibulin extracellular matrix protein 1)
- EGFR (epidermal growth factor receptor)
- EPHA3 (EPH receptor A3)
- EPHA7 (EPH receptor A7)
- EPHB2 (EPH receptor B2)
- ERBB2 (erb-b2 receptor tyrosine kinase 2)
- ERBB4 (erb-b2 receptor tyrosine kinase 4)
- ERRFI1 (ERBB receptor feedback inhibitor 1)
- FER (FER tyrosine kinase)
- FES (FES proto-oncogene, tyrosine kinase)
- FGF10 (fibroblast growth factor 10)
- FGF7 (fibroblast growth factor 7)
- FGFR1 (fibroblast growth factor receptor 1)
- FGFR2 (fibroblast growth factor receptor 2)
- FGFR3 (fibroblast growth factor receptor 3)
- FGFR4 (fibroblast growth factor receptor 4)
- FGR (FGR proto-oncogene, Src family tyrosine kinase)
- FLT1 (fms related receptor tyrosine kinase 1)
- FLT3 (fms related receptor tyrosine kinase 3)
- FLT4 (fms related receptor tyrosine kinase 4)
- FYN (FYN proto-oncogene, Src family tyrosine kinase)
- GPRC5A (G protein-coupled receptor class C group 5 member A)
- HCK (HCK proto-oncogene, Src family tyrosine kinase)
- HES1 (hes family bHLH transcription factor 1)
- IFNG (interferon gamma)
- IFNL1 (interferon lambda 1)
- IFNL4 (interferon lambda 4 (gene/pseudogene))
- IGF1R (insulin like growth factor 1 receptor)
- IL10 (interleukin 10)
- IL10RA (interleukin 10 receptor subunit alpha)
- IL10RB (interleukin 10 receptor subunit beta)
- IL11 (interleukin 11)
- IL12A (interleukin 12A)
- IL13 (interleukin 13)
- IL13RA1 (interleukin 13 receptor subunit alpha 1)
- IL15 (interleukin 15)
- IL18 (interleukin 18)
- IL20 (interleukin 20)
- IL21 (interleukin 21)
- IL2RG (interleukin 2 receptor subunit gamma)
- IL31RA (interleukin 31 receptor A)
- IL4 (interleukin 4)
- IL4R (interleukin 4 receptor)
- IL6 (interleukin 6)
- IL7 (interleukin 7)
- IL7R (interleukin 7 receptor)
- ITGB2 (integrin subunit beta 2)
- JAK2 (Janus kinase 2)
- JAK3 (Janus kinase 3)
- KDR (kinase insert domain receptor)
- KIT (KIT proto-oncogene, receptor tyrosine kinase)
- LACRT (lacritin)
- LIF (LIF interleukin 6 family cytokine)
- LILRA5 (leukocyte immunoglobulin like receptor A5)
- LTK (leukocyte receptor tyrosine kinase)
- LYN (LYN proto-oncogene, Src family tyrosine kinase)
- MAPK3 (mitogen-activated protein kinase 3)
- NEDD9 (neural precursor cell expressed, developmentally down-regulated 9)
- NRG1 (neuregulin 1)
- NTRK1 (neurotrophic receptor tyrosine kinase 1)
- OSM (oncostatin M)
- PARP14 (poly(ADP-ribose) polymerase family member 14)
- PARP9 (poly(ADP-ribose) polymerase family member 9)
- PDCL3 (phosducin like 3)
- PDGFA (platelet derived growth factor subunit A)
- PDGFB (platelet derived growth factor subunit B)
- PDGFRA (platelet derived growth factor receptor alpha)
- PDGFRB (platelet derived growth factor receptor beta)
- PIBF1 (progesterone immunomodulatory binding factor 1)
- PKDCC (protein kinase domain containing, cytoplasmic)
- PRLR (prolactin receptor)
- PTK2B (protein tyrosine kinase 2 beta)
- PTK6 (protein tyrosine kinase 6)
- PTPN2 (protein tyrosine phosphatase non-receptor type 2)
- PTPN6 (protein tyrosine phosphatase non-receptor type 6)
- RAP2B (RAP2B, member of RAS oncogene family)
- RAP2C (RAP2C, member of RAS oncogene family)
- SAMSN1 (SAM domain, SH3 domain and nuclear localization signals 1)
- SFRP1 (secreted frizzled related protein 1)
- SFRP2 (secreted frizzled related protein 2)
- SNX6 (sorting nexin 6)
- SOCS4 (suppressor of cytokine signaling 4)
- SOCS5 (suppressor of cytokine signaling 5)
- SRC (SRC proto-oncogene, non-receptor tyrosine kinase)
- SRCIN1 (SRC kinase signaling inhibitor 1)
- SRMS (src-related kinase lacking C-terminal regulatory tyrosine and N-terminal myristylation sites)
- SYK (spleen associated tyrosine kinase)
- TNFRSF18 (TNF receptor superfamily member 18)
- TNFSF18 (TNF superfamily member 18)
- TNK2 (tyrosine kinase non receptor 2)
- TSG101 (tumor susceptibility 101)
- UNC119 (unc-119 lipid binding chaperone)
- VEGFB (vascular endothelial growth factor B)
- VPS25 (vacuolar protein sorting 25 homolog)
- ZAP70 (zeta chain of T cell receptor associated protein kinase 70)
- ZFYVE28 (zinc finger FYVE-type containing 28)
- ZGPAT (zinc finger CCCH-type and G-patch domain containing)
